HUVEC
Homo sapiens, Harmonizome dataset Roadmap Epigenomics Cell and Tissue Gene Expression Profiles

A convenient source of human endothelial cells are those that line the large vein in the umbilical cord which is usually discarded together with the placenta after childbirth. The cells can be removed as a fairly pure suspension by mild enzymatic treatment of the vein followed by some mechanical distraction and will grow relatively easily in culture, retaining their differentiated characteristics for several passages. (BRENDA Tissue and Enzyme Source Ontology, BTO_0001949)

Set type: cell type or tissue
Association: gene-cell type or tissue associations by differential expression of gene across cell types and tissues
Measurement: gene expression by RNA-seq

High expression (872):
TXNDC5, WDR83OS, TUSC2, TXNRD2, HYAL2, BTBD19, RNF41, PDGFB, DAD1, TMEM44, SHROOM4, PKD1L1, FAM43A, CHST12, EDN1, COLGALT1, GARRE1, B9D2, YIPF3, SMAD1, E2F4, TCN2, BMP6, RGS3, EXOC6,
GNAI2, DOCK6, HSPG2, PRCP, MCAM, GPN2, CCDC71, TBC1D13, PROCR, RFXANK, CALCRL, MRI1, DIPK1B, TMEM187, LMAN2, TNFRSF10C, ECE1, SCAMP3, HECTD3, WRAP73, SLC30A3, ZFPL1, ANAPC11, RABAC1, ICAM2,
SEC14L1, SSR2, FKBP1A, ARF1, TMEM217, IFT122, ITGA5, TMEM39B, PPM1F, MMRN2, DOLK, HECW2, EPHB4, APH1A, EDC3, LINC03124, TIE1, B4GALT7, ATP6AP1, UNC45A, SLC29A1, GBGT1, DPAGT1, TMEM115, VWF,
GPX1, PPP4C, RAB35, CHPF2, CLPP, PEAR1, CFAP54, TRAF7, RNF121, LIMS4, ST6GALNAC4, MAN1B1, MCTP1, CD320, RFT1, PEF1, BAX, NHSL2, LGALS1, YIF1A, RBM4, TRIM5, ARF5, SLC41A3, MTMR10,
NUMB, FUT5, PTRHD1, SCARF1, ACAD9, F2R, NOS3, DEDD, RBM14-RBM4, TIPE1, THBS1, TMUB2, TARBP2, TSPAN17, FADS3, PIGS, B3GALT6, P4HA3, VKORC1, EHD4, TRAPPC2L, TMED3, PSMB3, NAGA, STK25,
PGAP6, RTL10, L3MBTL2, APEX2, SDHAF2, MMP2, PSMB6, DNASE1L1, ACKR3, ADAM15, SPNS1, RHOB, CDRT15P3, WDR25, UROD, ESAM, PSMB4, NPLOC4, ZDHHC14, RALA, RCE1, ITGB3, HAPLN3, DOCK4, PGF,
PHETA2, SPOCK1, ZNF77, PTPRB, TSPAN15, RPP38-DT, DELE1, LRRC70, ZDHHC16, YIF1B, KIAA2013, JAG2, KEAP1, SH2D3C, GLCE, NOD1, SEC24C, NTN4, NDUFA11, RNF25, TMEM11, HYI, FAT4, MGARP, ZNF513,
ATF7, MFNG, NISCH, ARMCX6, ZDHHC24, EGFL7, PLXND1, SCARA3, NAGPA, ZDHHC13, SDF2, NECAP2, BOK, MERTK, MPP4, CDIPT, PVR, TMEM101, TNFRSF10D, NUDT14, VAMP5, LY6G5C, LRRC41, LYL1, SERPINE1,
FZD4, PGS1, YIPF2, PPP5C, SF3B5, ID3, SPTBN5, MCRS1, ARAP3, MYL6, XXYLT1, LAMB1, CDH24, MAPK12, RAB5C, CARD19, SLC61A1, GPR146, COMMD4, NPFF, P3H1, FLT4, INTS11, ADORA2A, RANGAP1,
TMEM222, MPDU1, VPS28, DDOST, MAPRE2, DAGLB, LPCAT2, TAGLN2, INKA1, GASK1B, CRIM1, NAXE, COPS7B, PPP1CA, RNF215, SUMF1, CASTOR1, DEF8, DUSP23, NDUFB2, LAMA4, SOX7, TCTN2, NKIRAS2, C17orf58,
PLD2, FBLIM1, PRICKLE1, MED19, ADPRS, HES1, WDR1, RPUSD1, PLOD1, TMEM218, JMJD4, SLC25A29, THEM6, KIF9, SIVA1, COPS6, TMEM42, NAGK, ATRIP, FBXL13, CYB561D2, PLA2G4C, TNFSF4, SH3TC1, TANC1,
SHISA5, GNB1L, PDLIM7, WWTR1, SNTB2, BABAM1, SRD5A3, COMT, WBP1L, DMAC2, MLST8, MAEA, SUN1, SMIM12, MICA, DAPK3, ZSWIM8, GRHPR, CPNE2, FBXL2, PTRH1, CD40, VPS52, PIGG, PKN3,
CKLF, CORO1B, DEPP1, TAOK2, SCAMP2, PRPSAP1, MCOLN1, TMEM185A, L3MBTL3, MAP3K11, CKLF-CMTM1, ZNF576, GRN, HINFP, ATOSB, MEF2B, TBC1D22B, LTBP2, ZNF346, CCDC71L, ELOB, WDR37, OTUB1, WDR18, SLC38A7,
DHDDS, B9D1, RNF181, LRIG3, TMEM161A, SLC35A2, PSKH1, FBXW9, RANBP10, ZNF771, GORASP2, EMC1, BCR, GPS1, DLL4, PPM1J, CHST14, KLRG1, RASIP1, GORASP1, TMEM98, OVCA2, INTS15, TIMM13, AP1B1,
RAB1B, HGSNAT, FBXL12, ELOVL1, TOR1A, DUSP18, SCYL1, TNFAIP1, SEMA6B, CBLN3, TM4SF1, TPRA1, BCAR1, PLSCR4, PLXNA4, GPX4, TMED1, PSMA7, RHOC, SGSH, TOR4A, ORMDL2, MYLK2, MPV17, GTF2H4,
METTL22, ACE, KCTD10, SLC66A1, SLC2A6, LOXL2, WARS1, TMEM165, HSPB1, CHMP6, QPCTL, SEMA6C, EVA1B, TMEM248, EMC8, P2RX4, COG7, SWAP70, UBTD1, ELP6, TSPO, ALDH1A2, SLC35G2, SLC35E4, CD93,
WWC3, WSB1, PIM3, GMPPA, CLN8, ZNRD2, ZNF792, DHX16, CCDC144A, PSMB5, TNFRSF10B, PLA2G15, GFOD2, GNB3, RP1L1, NRARP, NAA40, UCKL1, WBP1, FAM89B, ZC3H7B, MTX1, BLOC1S3, FBH1, IPPK,
TSEN34, FRMD8, TPST2, SLC9D1, PISD, CANT1, MANSC1, WDR27, HIC1, NLRX1, HMCN1, RHBDF1, MARCHF3, TFIP11, GLB1, CPNE5, TXLNA, PIAS3, SLC16A13, S1PR1, TBX1, ABCA4, BLCAP, DHX30, PDGFRL,
C8orf58, GABRR2, CMTM1, CHST1, SUSD1, URM1, MAD2L1BP, SLC35B1, KLHL18, UVRAG, CRIP2, PARVB, SPOCD1, UNC119, TREX1, KXD1, PTDSS2, ANKRD50, LYPLA2, DNASE2, CFL1, GDPD5, TGM2, ZFYVE19, RNF123,
ZNF22-AS1, FLII, VPS18, LAMTOR4, NUP85, RAD51D, DNMBP, FLAD1, LATS2, TEX261, HDAC7, ULBP2, KCTD12, DRG2, ATG4B, TLCD3A, MON1A, CFAP57, PTX3, HOMER3, TBCB, ARRB1, DNAAF5, SH2B3, EIF4ENIF1,
TXNL4A, KANK3, NUDT16L1, GNPTG, TRPC4AP, CLDN11, HHEX, HBEGF, FLOT2, GBA2, TP53I3, YPEL2, ZDHHC21, TRIM27, TMEM258, SHE, MTUS1, FLNB, POLL, EIF2B2, APBA3, NRP2, FRMD4B, CD9, IFT27,
P3H4, NMT2, ZNF79, LRRC14, TMEM39A, PCDH1, PIR, JMJD8, THSD1, RAB40AL, PIGQ, ADGRG6, NEDD9, PCYOX1L, ZC3HAV1L, CABLES1, GPR4, TMEM216, TGFBRAP1, TSPAN4, IPO9, WHR1, COQ4, ZMAT5, BORCS8,
SPACDR, LRRC8C, N4BP3, ABHD17A, F2RL2, NTHL1, GSTT2B, TAF8, DFFB, ORAI2, MAPK3, MMS19, ZFYVE1, QRICH2, CHRNA10, GLB1L, FGD5, CNRIP1, AMIGO3, CPNE1, ZFP64, SSR4, ARMC7, PARP12, EFEMP2,
CMTM7, MTG1, IL4I1, EOGT, ZNF71, MED24, CARD6, DCHS1, SLC39A13, ZSWIM3, SYNJ2, TMEM160, EIPR1, TMEM205, FGFRL1, S100A16, PEDS1, TRAPPC4, UBL7, SUOX, GET4, RGS19, CPPED1, GRAP, OXA1L,
CTU2, CCDC85B, BET1L, NOTCH4, CD151, WDR6, LSM7, TMEM234, SLC22A4, ASB16-AS1, SHARPIN, CAPNS1, XKR8, EPOR, NCOA5, TBCCD1, ENG, SMPD4, AP4M1, QTGAL, DLC1, SYNGR2, QSOX1, SNF8, AP2S1,
EXOC3L1, KRABD4, TAX1BP3, SPARC, SOX13, OAZ1, ADAMTSL1, CLN3, CNTNAP1, USP35, USB1, PALD1, DNAL4, STAB1, ELAPOR2, SRF, ORAI1, RBM23, ARMC5, STT3A, MOGS, POLR2E, SLC19A1, MYDGF, DOCK9,
ERV3-1, CLPTM1L, FHOD1, TMEM88, LAMB2, TMEM179B, DPH1, GMPPB, FNDC11, WNT9A, BANP, EFNA1, CLK2, TBC1D9, NYNRIN, LIX1L, SEMA3G, KCTD17, TWF2, RBMS2, RARB, PLOD3, PCDH12, SKIC2, SLC25A6,
DECR2, PLXNA2, RIC8A, PLD3, ZBTB17, EPHA2, ELMOD3, PRKCE, CCDC142, CLN6, IKBKG, E4F1, ATG9A, VIPAS39, MPG, SLC43A2, TBL3, GSTT2, PIK3C2B, BNIP1, STK36, PMF1, AFAP1, GTPBP2, ARL2BP,
SPSB1, FIBP, ITGA10, PSAP, PIGU, TRIM47, ZNF341, GATD1, DENND3, BOLA2, PKIG, TLNRD1, ZBED3, SLC35F2, CLPTM1, MOV10, SPNS2, PRICKLE4, KLHL17, XPNPEP1, P3H3, BID, B4GALT3, ALG1, SEC13,
ARHGEF7, SLC12A4, ADAMTS7, CTHRC1, NDEL1, TM2D2, NEU1, PNPLA6, UNKL, ROMO1, IFI27L1, ARHGAP24, MARCHF2, GALK1, MSMP, EXOSC6, POLR2G, CNPY4, FAR2, PDCD6, FAM53A, NFYC, ZFYVE26, KCNC4, FAM171A1,
DAB2, SPHK1, AP5S1, POMT1, SURF4, DYSF, ANKRD54, AP5Z1, POFUT4, TMEM150A, AKR1E2, SMPD1, TBC1D3P2, MVB12A, MID2, CTSZ, SNRK, NME6, FMNL3, PEX11B, ABL2, MYRIP, INTS5, SH3GL1, RABL2B,
WFS1, TMBIM4, TMEM214, CUL7, TAF7L, PTPRF, KCTD5, UNC13B, FKRP, GET3, FREY1, TOR2A, TM9SF1, ATP6V0D1, ADAMTS6, FBN1, PUSL1, ATP8B1, YJEFN3, FAM174C, MTHFSD, ZNF521, LRRC8A, PHPT1, CAV1,
SPRY3, FRMD4A, LXN, UFD1, AP2A2, RABIF, OPRL1, TRNAU1AP, DCBLD1, CD34, PIEZO1, SLC45A3, ATRAID, KLHDC8B, LAMP1, DGCR8, ATP6V0B, OXCT2, TRAPPC5, FHIP2B, TMEM121, LEMD2, GPR161, FNTB, HMGXB3,
KIAA1671, EFNA4, SLC7A7, ARHGEF17, CDYL2, NFATC4, ERF, ERGIC3, GLMP, LRCH3, VOPP1, GPR143, PPIL2, IQGAP3, SLC16A5, CDK5, MED20, CC2D2B, STING1, TMCO6, NICN1, PIP4P1, ACOT8, TMEM185B, JKAMP,
IFFO1, NECTIN2, SH3BP2, SYMPK, CYB561A3, SLC35B2, ILK, KLHL22, NRBP1, WRNIP1, CHFR, ST3GAL2, PIDD1, ARVCF, ROBO3, NANOS3, PLEKHG5, NFKBIE, GALNT10, BDNF, H4C5, MAFG

Low expression (963):
LEO1, MACROH2A2, CCDC43, NKD1, DNAJA2, ING2, TMEM198, RSRC1, CDC14B, UBE3A, GTF3C6, ANP32B, NACA, METTL18, ESF1, SERPINF1, ECHDC1, ARHGAP5, BMPR1A, MAP3K2, CEBPZ, TIMM9, SAP18, GRTP1, TMA7,
GTPBP10, COL5A3, BCCIP, NUCLEOLIN, PPIL4, ASAH1, RAB21, DNAJC7, DIPK1A, LZIC, SMIM19, KRR1, TDRD3, PCNP, TOMM70, HDDC2, TSR1, EIF1AX, SNRNP27, MINDY2, PLXNC1, THAP5, URI1, DARS1, RSL1D1,
TNC, NEK4, GNG2, PARD6B, ZNF830, NSUN5, NEO1, PBX4, PIWIL2, CCDC102B, SNW1, METTL5, TARS3, UBLCP1, ZNF397, ENSA, CHPF, ENOPH1, NIFK, SLC22A15, FAF1, FMR1, TRMT61B, THBS4, HDHD2,
RASD2, NDUFA5, THUMPD3, UGP2, THOC7, RASGEF1B, ESCO1, UCHL5, HMGN4, PARP8, FRG1, PTGES3, CMAS, UBE2V2, HS3ST3B1, SRGAP3, TBCA, MKRN1, AZI2, VCPIP1, AMD1, STON2, HSPA4, NPL, RAB39B,
ZNF639, TOM1L1, CDK18, TSGA10, DNAJC21, MSH3, COIL, PPP3R1, SET, TOP1, SLC24A3, SUB1, NFASC, ZNF655, PSD4, AGL, C2orf69, TATDN1, SEM1, LGALS3BP, CSPG4, AIMP1, OARD1, METTL14, ZSCAN29,
C22orf46P, TGFBR1, RPF1, TOB1, PPM1A, RYBP, RAD21, PLGRKT, SACK1H, PURB, TSNAX, RUNX3, ITCH, CD4, NAP1L1, PIBF1, C9orf78, CUL3, EPHX2, ERGIC2, SNX2, EEPD1, MEIS3, GPRC5C, HNRNPU,
AATF, SUMO1, HNRNPA2B1, BMS1, GCNT4, ACTR6, PPM1B, HNRNPH3, RWDD4, SYF2, CHMP2B, FBXO11, HNRNPA1L2, NSA2, BCLAF3, USP7, CDC37L1, THG1L, MOB3B, WAS, HMGB1, ATAD1, LEF1, CCDC91, CACYBP,
DLG3, ALDH9A1, SYAP1, CCDC59, RIPOR3, LYRM7, SDAD1, POMP, BTF3, IPO8, KRT10, SH3PXD2A, XRCC6, UTP18, SENP2, GSE1, MYO18A, SDHAF3, ZNF558, TSR2, NT5C3A, SSB, FRG1BP, MTERF1, EPHB3,
MTCL3, BLOC1S6, POLR2K, AZIN1, SMNDC1, GAS7, RADX, TMA16, CFDP1, PPP2R5E, ANKRD13C-DT, RBM17, SMIM11, ARPC3, VANGL2, SYNCRIP, PPP3CB, SDK2, RAB27B, CERS6, VPS26A, DEK, ABCD3, DUOX1, ANP32E,
TTF1, PAG1, ZFP62, BRD7, HMGN5, RPAP3, ST13, IFT74, NGFR, SORCS2, MAP3K9, PLEKHH1, AKAP7, L3MBTL4, CWC22, CWF19L2, ZC3H15, DTX4, RNGTT, RSL24D1, TRNT1, RARS2, RUNX2, RPF2, DLG1,
TSHZ2, GNAO1, LLPH, NRDC, GGPS1, PGRMC2, TIGD2, SART3, TUT7, CEP70, MAP9, CFAP36, SMPD3, IARS2, HSPD1, ADAM28, SMARCE1, ZBED11, GUF1, UFL1, DEPTOR, SMC3, GPBP1, CRIPT, LSM3,
ARAP2, RBM47, SASS6, FRK, KCNQ5, BBS4, PPP4R2, YEATS4, YWHAB, STXBP6, BRIX1, GLMN, ZNF23, FSAF1, USP16, ADAMTSL3, ZNF197, RBAK, IKZF2, LARS1, DOCK11, SELENOP, ZNF644, PIN4, UFM1,
RIOK2, PPP1CB, TOMM20, LARP7, COQ10B, SERPING1, AUTS2, EBAG9, HSPE1, OCIAD1, SLU7, PSMG2, UTP3, COX20, CIRSR, HSPA9, TRIM9, RRP15, RLIG1, HLF, RAB5A, FXYD1, BLOC1S2, UBTF, ZC3H8,
HOMER2, SNRPB2, MPHOSPH10, CA3, UTP6, LTV1, FAM162A, CEP20, RETREG1, ZNF180, PMPCB, MIX23, ZNF20, FHOD3, KLC3, C21orf91, MTREX, MSL1, ATG10, MFF, SYN3, METAP2, MED4, DNTTIP2, MIOS,
MAGEF1, EGLN3, SLC4A4, GRSF1, MKLN1, ZCCHC7, PET100, TRMT11, MTPAP, FAM199X, GOSR1, PPP1R2, ZNF654, OSBPL8, NSUN6, RNF20, SRFBP1, CCDC174, STRN3, CERT1, GOLGA4, NFIL3, CETN3, S100A1, SMARCA5,
MALT1, KTN1, PIGX, PPIG, DEPDC7, RAD50, PTP4A1, WBP4, U2SURP, GNAL, EIF3J, ZNF136, ATIC, KDM1B, SIRT1, MAF, C19orf38, EXTL1, GPC3, NCBP2, EIF1B, RNASEH2B, TSPAN33, SCFD1, TLK1,
TRMT13, PGGT1B, DNAJC2, NCOA2, LYAR, ZNF485, MXI1, YBX1, ZNF146, SHANK2, SMIM20, CEP290, EMC2, ZDHHC11B, TMF1, SMCHD1, DSG2, PRKCZ, RSBN1, MGAM, HTATSF1, RIOK1, POLR1E, NOP58, ISM1,
NEMF, CTNNBL1, LGI4, NOL8, PRRG4, ZNF622, SCNM1, AEBP2, PKIB, PFDN4, UPF2, RMDN1, NDRG2, IWS1, LRRC58, LONRF1, CMPK1, CPSF3, PAPPA2, BEND5, USP12, NDFIP1, SYN1, EIF1, RMND1,
PTPN2, ESD, ACAP1, EIF3A, TAF7, ZBTB6, NOAZFP, ERCC5, CRYM, RAB14, RBIS, DHX29, CYCS, GCFC2, DDX50, THAP6, KLHL8, COPS2, DHDH, WTAP, PPWD1, HNRNPA3, UBE2D2, HINT3, MRFAP1L1,
NSRP1, PHYH, BDP1, CWC27, ASNS, APPL1, RBM34, RB1CC1, BOD1L1, SYTL2, ARID4B, HPCA, RAB11FIP4, ZNF385D, ROCK1, DEMA1, RBM25, BAG5, SEC63, ERBIN, NDUFV2, PIK3CB, MFAP3L, SLK, ITM2C,
RMI1, SEC62, UPF3B, PPP4R3A, DHFR2, EIF5B, GLUD1, ANKRD12, ZNF429, GNL3, VTI1B, FKBP3, ANKRD13C, EHBP1, DRC5, RBM41, BLTP3B, KRIT1, ZNF334, ATP5F1E, ZNF121, NOL7, FAN1, TC2N, HNRNPUL2,
GMFB, TOP2B, PADI2, LRRCC1, RBMX2, TMEM169, ANXA9, IFIT5, RBBP8, NKRF, FAM76A, ZCWPW1, PER2, PXYLP1, NUP62CL, MOB1B, RPAP2, BICC1, TIAM1, MED7, FTH1, SKP1, NMD3, RSRC2, GTF3A,
KIF5C, PCOLCE2, WWC1, ARHGAP12, SENP6, CYP1B1, SCG2, NDUFAF4, ZNF721, ZCRB1, ZNF680, EIF3M, AHCTF1, SSX2IP, AKAP6, ARHGEF35, PCCA, YTHDC1, PTMA, ANKRD31, TTC33, PCBP3, CCNI, COBL, CTR9,
RYR1, MATR3, PPP2R5C, ZNF277, PTK2B, ARL14EP, UQCRB, STXBP3, SPON2, SH2D4A, UBE2N, NRBF2, PHF3, XRCC4, SEPTIN7, CCL27, CSDE1, PRPF38A, LMBRD1, SERPINI1, EFHC2, AFTPH, NDUFAF2, BRWD1, SREK1IP1,
ALG1L1P, PSD, KHDRBS1, VCF2, IRS1, PTGR2, ZNF14, IBTK, CEP83, ZCCHC10, ZNF92, TPP2, ANK2, TTC39C, STRADB, SURF6, RFC4, GTF2F2, DBT, SEPTIN1, KRI1, ARHGEF4, THNSL1, CARMIL1, SEMA3C,
SMIM8, NUFIP1, USP47, PRKRA, BNIP3L, ZNF420, SCOC, NAE1, ZNF480, MIER1, PCM1, NUS1, GPM6B, NRXN2, IK, NPC1L1, GXYLT2, VPS35, TENT5A, ADGRG2, OLA1, SPAG9, MTIF2, TRPM7, EIF3H,
MPHOSPH6, CHRM3, RAB4A, CYP4V2, HSDL2, NKAPD1, CRNKL1, CSDC2, APPL2, NPNT, SLC35A3, BAZ1B, UBE2A, VAMP4, SLAIN2, RB1, CDC73, DENND2A, IFT88, FAM241B, POLR1D, WNT5B, PNN, SNRPF, ZNF91,
DCUN1D1, TFCP2L1, USP14, TRIM23, BOC, ELMOD2, ROR2, PRCD, PAK2, SMIM3, HDIP1, PRPF38B, ZNF33A, GART, GOPC, NAP1L3, RABEP1, ZCCHC9, ADAMTS14, STAG2, DDX18, SNX4, CHORDC1, RRAGD, KYAT3,
NEK1, ZNF182, OPA1, SUCLG2, CBR4, OBSCN-AS1, GOLM2, PTGDS, UST, SMIM15, PIP5K1B, TPD52L1, PRPF18, KIAA1143, C11orf58, C1orf116, HNRNPH2, PAK1, ESYT3, WDFY2, KIF5B, SRRM1, PLBD1, RAB11FIP2, NRIP1,
B4GALT4, CLPX, RIOK3, SUCO, RABGEF1, FEM1B, NKIRAS1, RBPJ, TBC1D23, MOXD1, BRSK1, CDS1, SFMBT2, CHODL, PFKFB2, MAGEE1, WASL, RLF, CBX3, SH3BGR, FIP1L1, PDE9A, NUDT12, BCAS2, PPL,
ZRSR2, SUCLG1, COL1A1, TCEA1, DYRK2, YME1L1, CEP95, SPTBN4, DHX36, HEXIM1, NADK2, TTC9, MOCS2, BCLAF1, CD72, SORL1, GNPAT, UBL3, DORIP1, PHOSPHO2, MINDY3, CRISPLD2, B4GALNT3, RANBP2, ATG4C,
ZNF770, SLTM, CSTF2T, THOC1, POLR3F, SNX10, AUH, FAM13A, DTWD1, STK39, VASN, SPATA17, ZNF24, ERBB3, SUZ12, USP1, ZNF415, LNPK, GPR179, PRIMPOL, CDH23, VBP1, WHRN, CPVL, MYH3,
RAD21-AS1, CEBPA, ZNF263, EIF5, CEP350, NGLY1, S100A4, RELCH, CEP44, ZNRF2, PPP4R3B, CDCP1, SNX16, EPHA10, TDP2, MOB1A, C1S, NAA15, HIVEP2, ASNSD1, RAP2C, C1orf21, SNAPC5, EAPP, EML5,
COL28A1, ATP5PD, LRP1, CDKN2AIP, PITPNC1, PNPLA8, POLB, HIRIP3, GSPT1, NPEPPS, RNF43, ATXN10, C2, ZRANB2, VWA8, NSMCE1, JMY, AGAP2, HNRNPDL, LSM1, CFAP97, EIF2S3, SLC35F1, AP3S1, HSPA12A,
WBP11, CES3, VCAN, PGBD5, KLF13, MORC3, SMN1, SOCS2, ZBTB44, COP1, SACM1L, ADK, CDK5RAP2, PPA2, ATP5MJ, RHOU, IL17RB, VAPA, INTS10, MANBA, SAFB, ETFRF1, SUSD4, NCALD, KREMEN1,
FANCF, PDHX, UBE2K, GOLGB1, RIPOR2, ZNF675, ZFYVE16, ZNF439, ZNF383, TCEAL4, ZBTB1, BUD31, VAPB, MAGOH, RBM28, LRPPRC, GIN1, CHDH, FMNL1, SLCO3A1, KATNBL1, ARNT2, DDX27, ZNF638, DPM1,
TPRKB, ZC3H13, ZNF395, SLIRP, ECPAS, RAP1A, SLC5A2, HLTF, LMTK3, PCSK1N, MAPK10, FZD7, LRIF1, NIBAN1, ABTB2, CEP63, QPRT, POLA1, DCDC2, SMC5, SPAG16, USP8, NIPBL, WDR70, NT5DC1,
DCK, OTULINL, HOOK1, SPRED1, CHCHD7, COMMD8, ORC2, ODAD3, NFYB, LTN1, ZNF160, COX16, RO60, TBC1D10C, LIAS, ZNF138, PDAP1, COL6A3, RAB11FIP1, PATJ, LYRM2, WDR89, FAIM, TMOD2, CLYBL,
RSPH3, RAD17, EEF1B2, UTP23, PWWP2A, STMP1, TLDC2, CRABP2, CNBP, AKAP19, SEPTIN9, EEF1AKMT2, ERI2
